Organism: Homo sapiens
Source: DGIdb

Targets (12):
- ATAD5 (ATPase family AAA domain containing 5): DTC
- GMNN (geminin DNA replication inhibitor): DTC
- MAPT (microtubule associated protein tau): DTC
- RELA (RELA proto-oncogene, NF-kB subunit): DTC
- IDH1 (isocitrate dehydrogenase (NADP(+)) 1): DTC
- JUN (Jun proto-oncogene, AP-1 transcription factor subunit): DTC
- CYP3A4 (cytochrome P450 family 3 subfamily A member 4): DTC
- KCNH2 (potassium voltage-gated channel subfamily H member 2): DTC
- VDR (vitamin D receptor): DTC
- USP1 (ubiquitin specific peptidase 1): DTC
- GBA1 (glucosylceramidase beta 1): DTC
- CYP2C19 (cytochrome P450 family 2 subfamily C member 19): DTC

Compound: ISOLIQUIRITIGENIN
